Organism: Homo sapiens
Source: Harmonizome dataset CTD Gene-Disease Associations
Set type: disease
Association: gene-disease associations by manual literature curation
Measurement: association by literature curation

Genes (1844):
GLUL, MAOB, MAOA, PRKDC, TNF, GABRB1, NOS1, GABRG2, GABRA1, TSPO, LTA, GC, OPRM1, CYP3A4, CASP3, VEGFA, IL6, HMOX1, BCL2, ABCC2, IL1B, NOS2, BAX, CAT, ABCB1,
JUN, ABCC3, CCL2, ABCB11, GADD45A, NR3C1, AGT, EGR1, CDKN1A, PTGS2, DDIT3, CTNNB1, CCND1, IL10, FAS, ICAM1, UGT1A1, NUPR1, ABCC1, IFNG, HMGCS1, MYC, SERPINE1, CYP2D6, MAPK1,
SLC22A7, CYP2E1, TP53, CYP2C9, MMP9, CYP1A2, BCL2L1, SLC22A2, GSK3B, CXCL1, SOD2, MAPK3, MPO, NFKB1, AKT1, ME1, GSTP1, TGFB1, CCN2, GPT, CPT1A, IL1A, CYP2C19, MMP3, ATF3,
RELA, TNFRSF10B, IGF1, CASP9, CFLAR, ALDH1A1, PPARA, VCAM1, DUSP1, KRT8, CASP8, FOS, HSPD1, PPARG, CDH1, HSPB1, MMP2, NFKBIA, EIF4EBP1, NR1I2, LEP, PCK1, PDK4, TIMP1, CD36,
UGT1A6, ACO2, CDKN1B, ALB, PARP1, BCL2L11, ABCC4, ASNS, CCL5, HSPA1A, LPL, SLC22A1, COL3A1, POR, NPY, CXCL10, SLC2A3, SPP1, STAT3, DEPP1, FOSL2, E2F1, ID2, FN1, COL1A1,
COL1A2, CXCL8, RB1, ALDH2, UNG, GPX1, NOS3, ODC1, GSTM1, CCNG1, PCNA, GCLC, ANGPTL4, CCN1, GSR, MAPK8, NFE2L2, SHMT1, LDLR, PPP1R15A, ACTA2, CYP1B1, SRC, PHYH, CCL3,
CYP2C8, GAPDH, IGFBP1, NQO1, MAPK14, NR0B2, G6PC1, XDH, INHBE, HBEGF, CEBPB, CREB1, HSD17B4, CYP7A1, AIFM1, HSP90AA1, PRKCE, GPX2, ABCG2, CYBB, BBOX1, TNFSF10, SCD, CYP1A1, FABP1,
FADS2, EHHADH, CXCL2, HNF4A, ECI1, ASL, CREM, VNN1, ACIN1, CASP7, EDN1, PRKCA, SLC27A2, OTC, GSTT1, HPGD, UQCR11, BAK1, EIF2AK3, NGF, GCLM, SOD1, SLC23A2, PGRMC1, MMP13,
TK1, CCND2, HMGCS2, APOA1, G6PD, BAD, PDLIM7, WDR26, SLC22A6, CTSB, HGF, EGFR, SLC3A2, FGF2, CAV1, INS, CBS, SREBF1, CDC25A, CES2, TIMP2, FABP4, UCP2, PPARGC1A, CPN1,
CXCL12, PKLR, HADH, HIF1A, ECH1, CDKN2C, S100A8, PRKCB, CDK4, ITGB1, GPLD1, GFAP, GNAI2, JAK1, FASN, APAF1, GEM, ACADL, PTK2, CSTF3, REN, GAMT, CEBPA, MT1A, BIRC5,
IGFBP3, NR2F2, KDR, MAP2K2, KEAP1, CYP27A1, THRSP, GH1, ABCA1, CCNA2, ATF5, DMAC2L, HMGB2, GSTA2, SLCO2B1, APOA4, NR1I3, CYP3A5, ALDOA, CRP, IFRD1, CDK2, MKI67, HSPA5, FGA,
SLC10A1, HSPA8, CCNB1, JUNB, ACSS2, RPA2, CBR1, CYP4A11, LCAT, H2AX, MAP4K4, CMBL, TTR, CYB5A, FMO1, HMGB1, TLR4, DBI, BDNF, TAGLN, CCNE2, STAT1, PGD, SLC22A8, SLC12A2,
CYCS, HIGD1A, ENPEP, BTG2, LEPR, CLU, OAT, MYADM, PC, GPAM, EFNA1, APP, POMC, WEE1, LIPC, TF, SCARB1, THRB, EGR2, CD44, ASS1, XIAP, DCXR, ISYNA1, RAD50,
HERPUD1, S100A9, EIF4G3, ADIPOQ, JUND, C1S, MDM2, ACOX2, IL2, FMO2, CALR, PRKCD, GTF2H5, MAFF, BACH1, SOCS2, PLA2G4A, CALM1, PKM, CA2, STMN1, GJB1, TNFRSF11B, MARCKS, FAT1,
CCNE1, EPHX2, CX3CL1, AR, ARNT, BID, PTGS1, ATP5F1B, ANXA5, EGF, DNAJA1, HGD, ACOT4, SELENOM, UBE2T, MTTP, PRDX1, ABCG5, SLC39A8, SLC22A5, GSTM2, TNFRSF1A, CALCA, HMGCR, RRM2,
STAT6, DUSP10, SLC6A6, TXNRD1, KLF9, SRXN1, AACS, IGFBP2, ENC1, ACOX1, FANCB, GRIA3, RPS20, HSD3B2, AK4, AKR7A3, GAD1, INSIG1, GPX3, IMPA1, TGFB2, ECHS1, RNASE4, TEX261, ABAT,
UBA52, SPTLC2, ADIPOR2, NOX4, DGAT1, IL18, PTEN, MSMO1, PYGL, FGF21, CRYAB, DECR1, ETS2, ACAT1, THRA, AURKA, SLC19A2, BAAT, LMO7, PNPLA3, XBP1, GOT1, CHDH, VIM, INSR,
CDKN1C, VGF, VAT1, TRIB3, FASLG, TGIF1, MBP, RHOB, LYPLAL1, SH3GL3, ALAS1, PDIA3, FKBP5, GSDME, PCTP, ACOT1, CTH, FBN1, SLC6A20, MXRA7, ABCB4, ULK2, COL18A1, SLC66A2, NFX1,
TPM1, DCUN1D4, FMO4, EIF4H, MEF2A, ZEB2, FDFT1, IGF1R, RGS4, PCSK6, UBC, PAK6, KLF6, TJP1, LOX, CPT2, FOSL1, ACSL6, SPARC, ABCC6, PIK3R3, CDK6, RPS6, AZIN1, GLDC,
EMP1, RRAS2, MAP3K1, PDGFRB, CEBPD, AMACR, RAMP2, ASPA, TUBA1A, AKT2, PDIA6, SOCS7, ARG1, ATP2A2, ENTPD5, LOXL1, FOXQ1, SORL1, CD55, CYP8B1, ABCC5, HAL, TXN, PLG, ENPP1,
NR4A1, RAD51, SNTG2, TXNL1, CROT, TPD52, ACO1, IL17A, HSD11B2, TTLL11, PRL, RXRA, BBC3, CFI, CHKA, GSTO1, NUSAP1, RGS8, NPC1L1, PHLDB1, RPS19, CAMK2A, PDK1, PSAT1, MAP2K6,
EPHX1, PLK4, THNSL2, TYK2, EPN2, MYO1D, LZTFL1, RPS14, GADD45B, DPP4, SLC7A11, TOB1, SLC16A6, FST, HPRT1, BCL6B, RCN2, ST6GAL1, PAICS, SRM, TMEM97, IRS1, ROCK1, WIPI1, SDHC,
PRELID3B, VLDLR, CCND3, GRM5, PTPRF, MAL, NUCB2, ATP1A1, PIK3C2A, GNAT1, CISD1, CDT1, SMOX, EFNB2, ADH4, EDNRB, CSNK2A1, BACE1, AVPR1A, CYP24A1, MPZL1, CHRNE, SLC6A4, MVP, HTRA1,
KLF4, ADORA2A, ELOVL6, ITGA2, ATIC, NAP1L1, CDC14B, SLC22A4, TPX2, SLC25A20, PRKAB2, CD47, FMO3, G0S2, FOXO1, TSC22D3, GJA1, NCF1, ESYT1, DHRS7B, B3GALNT2, MXD1, HOMER1, S1PR1, SNCA,
PCP4L1, PDGFRA, TXN2, HSPA1L, GABRB3, CRAT, F3, LSS, DNAJB9, UGT1A8, ZNF565, NRP1, GPD2, TFRC, EIF5A, RTN4, MCL1, SPPL2A, ATG4B, AFMID, NOL6, ADTRP, RNF152, GPR39, UGT2B17,
FDPS, DPYD, PHLDA2, COX4I1, LCN2, EIF2S1, COX6A1, GCKR, DBT, SP1, GSTM3, CHEK1, MAT1A, CYB5R3, ATF4, EGLN3, RHBG, SARDH, SLC12A3, FXR2, ATM, IDI1, TNFRSF12A, TSC22D1, DUT,
EXO1, ACSL4, LPIN1, NRG1, PRLR, FGFR1, PMAIP1, CMPK2, CCNH, SLC25A3, OAF, KCND2, FLT1, MAFB, VCL, NDRG2, DDIT4, CASP12, FOSB, NR4A2, GNAS, ZEB1, ACE, CUBN, EPC2,
SLC2A5, HPS1, CTSL, PSMD4, GGH, PFKFB1, PPP3CA, MTHFD2, ZWINT, MCM7, RPSA, FAAH, RPS6KB1, GSTA1, FOXO3, PRKD3, GRINA, KCNK1, ATP5F1E, ATP5F1D, DDX5, SLC22A9, UBE2B, GULOP, GFRA2,
GLS2, ARHGEF7, EFNB1, NFKBIZ, STAT5A, PER1, ASPM, E2F8, IL1R1, DHFR, TMED7, TRIP6, TMEM123, TRIM36, SEMA3E, TYMP, ZFAND2A, KPNA2, PRC1, PRDX2, IRF1, RPL3, SLC13A2, MMUT, FXYD5,
KLF15, MEOX2, CP, PRNP, DDR1, ADAM15, B9D1, MEP1B, CREBBP, TKT, CYP17A1, LITAF, PPARD, HDC, RIPK2, SDS, MAPK13, SFXN1, COL8A1, GZMA, PIK3R1, EPCAM, IL4, CHKB, NASP,
SDAD1, PIGP, SLC46A1, RCOR1, ST3GAL1, SOCS6, TYMS, FBP1, ANXA4, UGCG, RPS3A, KIF2C, PDGFB, CYP2B6, PFKFB3, NAT8, GCHFR, CRIP1, PER3, CDK7, FGF1, BNIP3, FADS1, CENPF, PCK2,
ARC, RAF1, DIPK1C, SDR9C7, CDYL, CLPTM1L, SUMF1, MED10, TTL, SLC6A18, PHKA2, SH3BP2, L3MBTL3, MT2A, GRK5, QSOX1, EIF1, PSMC3, CDA, SPHK1, ADRB3, CD9, HNMT, STAT5B, MMP8,
SHMT2, DBN1, KIF22, GINS1, CCNL1, SUCLG1, SHANK3, COPG1, CPT1B, PLCG1, DEXI, CDC20, NDUFV3, HEYL, THBS1, LAMB1, ABCG1, ARL6IP5, GPNMB, PLPP3, NIBAN1, MAP3K6, LSP1, KRT18, CYBA,
APEX1, ADM, ID3, BHMT, AKR1A1, TGFBI, RAC1, GPAT3, CEP20, NME2, LPIN3, NACC2, GAB2, CSTF2, CPSF6, NR1D1, CKS2, TGFA, LDHB, IL1R2, ACACA, DUSP6, SLCO2A1, DIO3, SLCO1B3,
SAT1, EEF1A1, FANCL, ABCB9, TCEAL9, EFNA5, AP2M1, NPHP4, NAA38, SPDL1, PLS3, PIGA, EIF4A1, ERN1, IER3, TPD52L1, ROCK2, TMSB4X, PDCD4, BAG3, PEX11A, ZFP36L2, CSRP3, NUFIP2, UGT3A1,
MMP1, CLPX, TTF2, PRODH2, PPP1R15B, PRPSAP1, MAP3K5, NR3C2, ITGB6, H3-3B, CALD1, IER5, CSRP2, CCNB2, UGT1A9, IGFALS, PLSCR1, MELK, BUB1B, PA2G4, ATOSA, CMTM6, HSPB3, EIF4E2, BMP2K,
SGCB, PEX19, SUV39H1, DNAJC5, DEPTOR, PLAT, TOP2A, SULT1A1, GDF15, TNFAIP6, MGLL, BTG3, TNFRSF21, GRB10, TRAF2, P4HA1, ELF3, USP2, CHEK2, IL1RN, KIF20A, DHCR24, DDC, BRCA1, RSPRY1,
ACBD7, SLC27A3, DNASE1, HSD3B7, PPP2R5C, ECI2, AKR1D1, CDKN3, CYP26A1, PLK1, SERPINA1, HSF1, ACLY, GHR, UGT1A3, PSMB3, CKAP2, TRADD, EEF1G, PRKAA2, NINJ1, NDRG1, DIABLO, PPP1R14B, SALL1,
SLC14A2, TOB2, PURA, GRIK5, ST8SIA2, SURF4, MED13L, GIPC1, ITGB5, COL5A2, S100A4, SGK1, SMAD2, NEFH, MRO, CAPSL, KCNK15, TMIE, NCOA3, MCAM, IKBKB, APCS, TMTC2, PIP4K2A, ABHD1,
ARL6IP1, ABCD2, SDHD, DHRS4, SLC44A1, FABP2, RPLP1, EHD3, STAU2, PCCB, BHLHE40, GSN, SLC1A2, CXCR4, ENO1, PVR, AKR1B10, PLIN2, MAPK4, GMDS, SRPRB, EIF2B4, CDC6, AHR, OGDH,
TMSB10, ASAH1, PSMC5, INSIG2, ADD3, OCLN, MGMT, HTATIP2, BMAL1, SLC8A1, IL33, CA3, TIMM21, SLC25A4, ARG2, CITED2, ANGEL2, NR1H3, CCDC120, ITPR1, ETHE1, ABCB6, PKIA, KIF3A, KNL1,
ARHGAP26, PRDX6, MCM2, MFGE8, ID4, TRIP13, NPAS2, DCTPP1, MAP2K3, HMGN1, SLC23A1, PTER, ABHD14B, RELN, ALAS2, RFC3, LGR5, NUCLEOLIN, CXCL14, ACADM, GSS, CD14, HSP90AB1, NR5A2, ERP29,
ARRDC3, PARK7, ACAD10, TMEM184B, ACTR6, DTX3, PAQR9, ARPP19, PLPP2, SFXN2, MLEC, PKIB, ACSM3, XRCC5, ACACB, S100A11, ACOT2, RASD1, RBL1, AURKB, F2R, ABCG8, LHB, TUBB6, AADAC,
CTBP2, TJP3, HEXA, KLF13, KLF11, SLC16A1, YWHAE, GPD1, FABP7, AQP3, DHX16, MTHFSD, SS18L2, ADCK5, CYP26C1, FASTKD5, ADCY6, LYZ, SERINC2, BDH2, EIF3C, TSHZ1, GTPBP2, RPL32, SARS1,
ATP6AP2, STXBP1, AKR1C1, IDH2, ACHE, BMP4, ITGAV, HSPA4L, CDO1, LAMC2, NAT2, BRIP1, NUP153, PNN, CSNK2B, CTPS1, MAPRE1, CRYM, HEBP2, MAPK9, AQP4, DNAJC3, EPN3, DNAJC6, FDX2,
BLTP3B, ABCB7, ALKBH7, SNAPC5, ARHGEF9, GLB1L, LYPD6, ATOH8, DCTD, KATNB1, APOOL, ADORA1, CKM, TBX3, CADPS2, AP1S1, SCN1B, NTSR1, ARHGEF3, MAG, MYO6, CYP39A1, RAB30, F2, PLA2G7,
PLD1, NT5E, EEF2KMT, CAPN1, ESR1, AADAT, PTPN3, TANK, PPRC1, ADHFE1, H1-10, MBD1, PHIP, SPTBN1, ZDHHC23, ABHD17A, PPP1R7, HPS5, CREG2, MFSD11, AP3S2, SPAG1, GPR107, EFNA2, SLC26A5,
LCMT1, TMCO1, KLF2, ALDH6A1, LGALS3, ACADSB, CD151, FUBP1, TSLP, SGK2, SLC16A7, PZP, AJUBA, SPC24, COL2A1, HTR1B, ACAT2, EIF5, PON2, ADRB2, RPS8, JPT1, BSCL2, DACT1, IL12B,
SMO, PKP2, ENPP3, PPP2R2A, ETFDH, PBK, TGFBR2, PPDPF, SLC24A2, CDC42SE2, NPRL3, OSBPL7, ATP6V1F, PKNOX2, PLCXD1, KCNG3, ACP6, RPL11, SYT13, GPC2, MAN2B2, AMDHD2, BICC1, NFKB2, NEDD9,
CHAC1, NCOR1, CYFIP2, RGS2, PDP1, C8B, FZD4, MSLN, SNX10, HACL1, TCF3, PLP2, TNFAIP3, SEPHS2, PTGDS, DGAT2, EIF2A, PSEN1, SDC4, PENK, TIMP3, ADAM8, ATP5PD, PDIA4, SPARCL1,
ALDH9A1, CCNI2, ABHD2, FER, SLX1A, ZFAND6, SARAF, ARID1A, NEU2, EARS2, ADPGK, NIFK, RIOK2, GDF11, NOB1, S100A10, SLC19A1, DIO1, PPBP, TCF7L2, FNBP1, CCS, HSDL2, ANXA2, ADAMTS1,
SELENBP1, RDH16, MAP2K5, EIF1AY, DDX27, UGT1A4, ST13, SIN3A, CNOT7, UNC5B, GNE, SUCNR1, SCFD2, SOWAHC, BIN1, AK3, ZNF217, AGPAT5, GYS2, COL7A1, RAB43, PRSS16, CAPRIN1, HIVEP1, AIMP2,
BAZ1A, SLC2A1, UGDH, HSD17B2, VEGFC, PECR, DSP, GNA13, APOB, NET1, SPRR1A, PPP2CB, ACAA2, GJB2, FTH1, ABL1, SLC20A1, GAS6, DUSP5, IGSF8, G6PC3, REM2, ACOT12, PDE1B, TMEM116,
PPP2R2C, BTBD2, SYT7, RNF125, SPIRE1, CEP70, DHTKD1, PRKAR2B, VEGFD, SYNE1, ACAA1, OGA, EIF3B, ACADS, CRIP2, DBF4, CARS1, SPSB1, POU2F1, AGO4, ACSL1, EZR, TLDC2, PPP1R1B, CRH,
HPN, SMPD1, NFKBIE, CDCA7, CHPT1, GSTT2, NAB2, COL4A1, PABPC1, NEDD4, HAO2, GTPBP1, ATP8B2, TGFBR1, TRAFD1, NRAP, NHSL1, GPSM1, AVPR1B, SESN2, PLVAP, NARF, CLDN1, STYX, HRK,
SLC22A12, CDK5, AGXT, SERINC3, APOE, CSAD, FLCN, SLC39A10, BCAR3, LIPG, DAP, PHGDH, IL6ST, SLC30A1, MGST1, HTR2C, BUB1, MRAS, MCM4, GUSB, PMP22, NT5DC2, SLC13A3, FSTL1, PCDH7,
ANKRD12, TAGLN2, SRGN, NPPA, AFM, NAPEPLD, BLOC1S6, COPS4, DNAJC15, KLF1, QTMAN, MED14, OSBPL8, RNPS1, BLMH, SAT2, DCAF7, PLEKHH1, UCHL1, SLC22A3, NPM1, CTNNA1, LXN, SPON1, MRC1,
MSN, PDLIM1, KPNB1, RETSAT, CHORDC1, PDPK1, DNAJB4, CYP51A1, HSPA1B, TTI1, CPLANE2, SLC60A2, PDILT, HRAS, MCM5, PFKL, GBE1, EIF4A2, FAH, HPSE, KCNA4, PTPRD, CENPS, ERBIN, TTC23,
GALNS, EPG5, DVL2, PTBP2, ANGPTL3, MANBA, RO60, MAPRE3, RBM15, BICD2, C2CD2, OSTC, APBB1IP, DYRK3, HSP90B1, VDR, MYH7, PDK2, NOCT, ATP6V1A, IRF9, GOT2, BAMBI, KCNH2, CNR1,
MPHOSPH6, USP18, SLC4A4, PLCL1, TRAK1, CDCA5, RFC4, AS3MT, IHH, SLC25A25, MAFK, SMC4, SLC27A1, IDH3G, SNRNP25, GCSH, INHBC, RANBP2, CYB5B, HSBP1, RAB31, VPS13B, SLC17A8, PHF1, FEM1C,
RNF138, NAPA, TLK2, ATE1, GRHL1, PEX12, MIB1, PHLDB3, PES1, ANXA3, CXCL5, TNC, UGT2B7, RYR2, SMC2, PPIF, PAFAH1B1, SLC37A4, IFITM1, SORT1, ESPL1, ZBTB16, GCK, MED31, CLUL1,
HERC5, CACFD1, GRIK1, GTSF1, CLK3, RPS18, CBLL1, EBI3, MASTL, UNC13B, ROBO4, IL12A, SLC25A24, ADAMTS2, PLAUR, ERBB2, LYSMD2, FKBP11, PTGIS, ANKRD1, GSTA5, YWHAG, APOC1, TCF19, CAPG,
NQO2, RBM3, ADK, NTRK1, NTRK2, IDH3A, UGT1A10, NCAPH, ENPP2, CKB, PDCL3, USF2, LAP3, DCAF8, REST, MTFR1, POU3F1, RCC2, NELFE, MAGED1, DNAJC1, HEXIM1, OSBPL3, LAMTOR2, LIF,
TAC1, MT1G, NR2F1, SNAP25, SHCBP1, DCLK1, AHCY, TFF3, CPS1, CDCA2, KIFC3, TLN1, ASGR2, EIF1AX, GCNT1, PPA2, GNG2, AGPAT4, DCAF11, STRBP, EZH1, SLC35B1, TPST1, RYBP, CD46,
PI4K2B, GOLM1, ABLIM3, SBNO1, RALGPS2, TMEM98, NAT1, PROSER3, BMP8B, CLK1, SNAI2, KYNU, HADHB, CSRP1, SRSF1, B2M, PSMB1, STC1, UBE2C, NRAS, NAMPT, SLC25A15, DHCR7, REEP3, RPS6KA3,
IGF2BP3, FOXA2, KAT6B, BST1, MIOX, TMBIM1, PTRH1, DAPK2, USPL1, MOCS1, PRKAG2, RERG, SIVA1, ADSS1, CDR2, LMNA, MCM6, AKR1C3, CAMK2B, NCAPG, HMGA2, TSC2, SLC40A1, GGT1, SQSTM1,
PATJ, PABPC4, FRK, ART3, PRMT2, NDC1, CDH2, NPDC1, RHPN2, PLSCR4, ASPG, IRAK3, AGTRAP, TIFA, WIPF1, SYT12, GPX4, ACADVL, TGM1, GRIN2C, POSTN, GNAI1, TTLL10, NR2E1, ZFAND5,
TUT1, RTCB, ABCC12, INTS12, PHLDA1, CFH, GSTZ1, PAPSS2, MAP2K4, PLK3, NFIA, DNAJB1, INHBA, SMARCE1, CLCN5, CTPS2, COQ3, SLC16A2, NECTIN2, CUL4A, KCNAB1, KDM2B, TCEA3, ARMCX3, RHBDF2,
TLCD1, GPRC5C, MMP14, HSD3B1, PAH, RND1, TACC3, CASP1, DLGAP5, NCAM1, NEDD4L, SERPINE2, SLC1A4, KLK3, RGS17, PLAU, NDUFA13, PPP2R1B, STK10, POLE3, CAPZB, PBX2, CNN2, DNAJC9, FAIM,
FOXN3, TNRC6A, AP1S2, TENM3, TUSC3, ARL5B, TLE1, COL6A1, ECE1, PPP1R12A, TNFRSF9, MYBL2, ARHGAP35, LRIF1, DIAPH1, DHX38, VIPAS39, EXO5, TMEM231, C1QTNF12, SNX19, SOD3, ALAD, ARL10, PIGY,
CRKL, MRAP, RPL6, GRIK2, ETF1, DDAH1, CENPE, NCF4, SPRED1, SULT2A1, SCLY, SLC25A27, BNIP2, DTX4, IQGAP3, SQLE, SLC2A2, ENO3, PF4, IKBKG, PGAM1, PHLDA3, KPNA3, ALOX5, ADCY9,
FLRT2, VAV2, KPNA4, FGF12, COL15A1, NDUFS5, ADD1, HAT1, SSX2IP, LHX2, DOCK8, MYBBP1A, CALML4, TRIM28, MAP3K4, VAMP1, DMGDH, SERPINA10, GCAT, GRB7, DAB2, DBP, MAGED2, BIK, NR1D2,
MAT2A, TRIB1, MDH1, CENPA, CEACAM1, GADD45G, IGFBP5, PDGFA, CTU2, CYP3A7, PPP1R3C, DDX51, IFIT3, SERTAD3, TTK, TBX21, CCL4, NDUFS8, E2F5, CSF2RA, ME3, MAN2B1, COL5A3, ACAD9, FARSB,
NDUFB2, RHO, SCG5, CES1, FNTB, TUBA8, PIK3R5, FXYD1, POLR1B, PSME3, LY6D, EGR3, MTOR, SDC2, BIRC3, HADHA, MYH6, WNT5A, SELP

Gene set: Hepatic Encephalopathy
Link: http://ctdbase.org/detail.go?type=disease&acc=MESH:D006501
